GO term: synaptic target recognition
Species: Rattus norvegicus
Database: Gene Ontology annotations
Description: The process in which a neuronal cell in a multicellular organism interprets signals produced by potential target cells, with which it may form synapses.
Identifier: GO:0008039
Synonyms: neuronal targeting
Parent terms: is a neuron recognition
Aspect: biological process
Evidence codes: IEA electronic annotation; ISO sequence orthology

Genes annotated directly (3):
- Ywhaz (tyrosine 3-monooxygenase/tryptophan 5-monooxygenase activation protein, zeta): involved in, ISO
- Plxnd1 (plexin D1): involved in, IEA; ISO
- Sema3a (semaphorin 3A): involved in, ISO
